CIT
Homo sapiens, Harmonizome dataset Pathway Commons Protein-Protein Interactions

citron rho-interacting serine/threonine kinase. This gene encodes a serine/threonine-protein kinase that functions in cell division. Together with the kinesin KIF14, this protein localizes to the central spindle and midbody, and functions to promote efficient cytokinesis. This protein is involved in central nervous system development. Polymorphisms in this gene are associated with bipolar disorder and risk for schizophrenia. Alternative splicing results in multiple transcript variants. [provided by RefSeq, Aug 2011] (NCBI Entrez Gene Database, 11113)

Link: http://www.ncbi.nlm.nih.gov/gene/11113
Set type: interacting protein
Association: protein-protein associations from low-throughput or high-throughput protein-protein interaction data
Measurement: association by data aggregation

Genes (20):
HGS, ZNF706, USP28, RND3, MYL9, ELAVL1, DLG4, HECW2, RAC1, RHOC, MYL2, DISC1, MYL12A, EZH2, RHOB, GRIN1, SUMO1, GRIN2D, UBC, RHOA
